# PMC8476888-Table 5.xlsx-工作表1-HHEX TARGET GENES HHEX

Organism: Homo sapiens
Source: Enrichr library Rummagene transcription factors
Set type: gene sets mined from supplementary tables of open-access papers
Resource: https://rummagene.com/

Genes (908):
TBC1D19, PARK7, MMP15, SNX17, TEFM, PDK4, RNF19B, CENPO, DENND4A, VARS1, PMS1, APOF, SEH1L, TTI2, SDR39U1, ITGB5, STAT3, METTL3, VTN, NIBAN1, PRMT3, WNK4, ARL6IP6, ACE2, NBR1,
LTBP1, TMEM106C, SH2D6, AGO3, TNPO1, TMEM18, AGA, SLC25A23, ZDHHC12, POLR1F, SBDS, MIX23, NRP1, FLYWCH2, PDAP1, DNAJC2, GNS, EML6, SRSF2, SCARF2, TNFRSF21, ZMPSTE24, INHBE, CCNG2, APOA1,
CCDC163, RPLP0P6, BLTP2, ABCC5, SGF29, AHSG, EME2, SPCS1, TPH2, SLC16A1, KLHL9, H4C6, PIK3R1, MAPK8IP2, H4C3, BARHL1, LDLR, PIP5K1C, LYRM7, PRPF3, DDX54, TMEM217, MPI, G3BP1, SNRPA1,
NDUFAF1, ADHFE1, UNC50, EFNA1, PEF1, POU6F1, INTS12, MRPL57, COPS2, CUTC, DEAF1, CFAP74, ADH4, USP53, SORBS3, ANKS4B, FNTB, CTAGE9, CRNKL1, SMARCD2, DGAT2, SCUBE1, CHCHD2P9, CXCL3, AURKA,
C8A, PNLIPRP1, STX3, ZNF326, COX18, EIF1B, TMEM217B, CSTF1, SERPINF1, LMO7, CORO7, GATAD2A, RCN1, NFE2L2, NBEAL1, SLC25A42, RGN, ZDHHC18, QTRT2, ASGR2, ZNF106, PARP9, SPAG9, SCAPER, AMBRA1,
F2, ALOXE3, H4C13, TBX6, ALG10, COG3, TOMM40, SRARP, ARID1A, RPLP1, KYAT3, CCL20, RAB11FIP3, IDH1, TTLL13, ATAD3A, MDC1, TDRD3, FAM227A, ZSCAN29, NAPA, TTC3, RXRB, METTL17, ESYT2,
RREB1, SEPTIN2, NIBAN3, GPI, FARP2, CACYBP, KDM4C, CSAD, SZT2, TMEM186, ZDHHC6, C2, DPAGT1, CMC2, ACO2, AMACR, SIAH1, TAF6L, TANK, MGST2, ADAP2, SRI, AJUBA, POU6F2, SWT1,
UQCRC1, LARP7, CUL5, IQGAP1, NAIF1, AKT1S1, SCAMP2, STAM2, U2AF2, AGT, FBXO24, NCOR1, TBC1D23, AHI1, NUP153, HILPDA, ANAPC13, RPL27A, DNAAF10, SRC, SNRPB, NDUFS2, TMED1, RAB4B, CENPU,
RPL8, PHF12, KAZALD1, TIMM22, TRIM44, KLHDC8B, SGO2, TMA7, ZBTB40, DSP, ZFP91, RAD54B, HM13, AFG1L, RMND1, USP38, CNST, NUDT17, SRCAP, DCXR, SLC25A12, NFAT5, KIAA1328, CXCL1, SGK1,
ATP6V1D, TRIM52, STAT6, SPATA33, RCAN1, C2CD2L, GPD2, WDPCP, COG6, PSMD3, APOA2, MMACHC, RAB5IF, PTRH2, SERPINA11, MRPS31, RNF149, LMBR1, TARS2, MEIS1, RBM28, GMNN, HYPK, PHF5A, GRB7,
RPL5, KRTAP3-1, ADK, GPX2, ZKSCAN2, SYBU, OSBPL6, SCN4A, ANGPTL8, MRPL32, DCTN6, LIN52, GNG4, TACO1, RPS7, DNAJB1, UBE2M, MATCAP2, TVP23C-CDRT4, AGPAT1, SARM1, TGFBI, PHF8, TOR1AIP1, GSTCD,
CDK5RAP1, CHCHD2, ODAD3, BRCA1, SORBS2, UGT2B28, PI4K2A, CCT4, VTI1A, CCDC191, PNPLA6, RUFY1, CDK7, EVI5, SYPL1, CRB1, SHFL, IL1RN, PTRHD1, RCL1, UGT2B10, FAM3B, CRK, TMA7B, RER1,
TPT1, TLE4, BRD2, MAGOHB, PLD1, FMC1, ENO1, GABARAP, EEPD1, CTAGE15, INTS13, ZNF592, H4C5, G6PC1, RSPH3, PPFIA3, GPR63, CYP7A1, TFG, HRG, RETSAT, UAP1, COMMD1, ORC2, ALDH3A2,
GDF15, MTRFR, UNC93B1, ARSB, SLC13A3, ZGRF1, TIPARP, CCDC107, MRPS27, CCDC126, GTF3C3, MMADHC, SNRPB2, ATAD3B, ADNP, EPM2AIP1, KLHL27, CERT1, HNMT, MSH5, H4C14, CTSA, TAF1, SPRY1, H4C8,
LPXN, IRS1, NR1D1, NPM1, PCGF1, ELMOD3, MASP1, SUPT7L, HEG1, EIF4G2, DLC1, GPRC5C, HAL, MIA2, TFF3, ZYX, HMGB1, MEP1A, RIF1, ATXN2L, BUD31, METTL13, TFRC, MRPL44, ZCWPW1,
VPS51, EIF4A2, DUSP6, SEC22B, APOC3, TRIAP1, MRPS14, TAF1L, RTTN, EIF2S1, ZNF250, ARHGEF2, TFB2M, RNF220, GCHFR, NT5C3A, AHCTF1, RSRC2, PCGF5, SH2B1, CHMP7, LOX, TOB2, NCBP2, HK1,
INTS5, RPL13A, DDX19B, ASPSCR1, DIP2B, DNAI1, EXOSC3, FMC1-LUC7L2, NUS1, SERINC4, MED13, HPN, GLTPD2, DAAM1, UBE2D3, SMG5, MOSPD3, ZFHX3, GEMIN5, BBOX1, H3-5, RPL27, SLC39A4, CHMP4B, GLT8D1,
HMG20A, EEF1AKMT2, LDLRAD4, NUP210L, AXIN2, THADA, LGR5, UGT2B11, ELF2, WNK1, H4C1, TRAPPC3, BLOC1S2, MRPS34, TBC1D22B, SLC35A3, TVP23C, FAM161A, SNAP23, RASSF5, RBMX, LRRC8E, PDK1, SCFD1, TPT1P8,
GALNT3, SMIM13, SELENOP, BCL9, CAGE1, ROCK1, MRPS15, SACS, DHRS11, TBX3, CXXC1, PDGFRB, TLE3, UGT2B17, FADS1, ZNF318, SNAPIN, AP1S3, POR, NR2F1, TYW1, HLCS, OCIAD1, DAPK2, SEMA4C,
CAAP1, EIF4E2, PLG, TRIB1, ARHGAP24, TFF1, UBE2B, TMEM87A, FBXO33, MIGA2, C2CD5, DPP9, ZBTB38, ALG10B, SF3B5, RPLP0, TMEM39A, ZBTB37, PMM2, ALDH6A1, HMGXB3, LRIG1, STYK1, PRORP, F10,
RABGGTA, STX18, LGMN, ESF1, NEDD9, FBXW11, PIWIL2, CHURC1-FNTB, WDR25, COX6A1, NRDE2, UBE2O, ALDH9A1, CCDC59, HAX1, DCAF11, FGFR1OP2, TBL1Y, TNRC18, DSTYK, RNF6, METTL15P1, NFKBIB, PRKCSH, TBC1D8,
MTSS1, SAE1, GALK2, TMED4, SESN3, COA5, UBE3C, GPATCH11, ESPL1, CHD6, CBY1, FUS, HMGN2, GLRA1, AFP, CDKL3, SEC14L5, HACD3, NCBP2L, VMP1, ZNF384, TMEM248, MPHOSPH9, TVP23B, SREBF2,
H4C11, SLC4A1AP, BPIFB2, SPAG7, TMEM79, N4BP1, PLK3, LEAP2, RBFOX2, BDH1, CTAGE6, UGT2B4, SP5, RPF1, CLDN7, TYW1B, SEC23B, MYH9, GORASP2, ENC1, ELOA, SH3YL1, PIPOX, DMXL2, COPS7A,
PLPBP, MTMR11, RNF10, EIF2AK4, LUC7L2, ELP6, LARP1, CCDC192, NDUFAF5, MAP3K8, CXCL2, SOD2, MFSD11, A2M, DMGDH, TBX15, MTF2, KLF5, HEATR1, GLRX, ATAD3C, NUF2, SKA3, CNOT4, TMEM101,
ADAT2, PRUNE2, CGGBP1, LCAT, PRR14L, YIF1A, SIRT2, SSTR5, COG8, GAR1, MSX2, PLXNB1, RAB31, NFKBIA, NBN, RAB27B, RNF14, FGA, PSMA2, HLA-DMA, H4C12, MDH1, CAPZA2, SLC7A6, AMBP,
SCRT1, ZBED5, PRKCI, OSBP, POLR2H, UGT2B7, TENT5A, ANLN, MTAP, PPP2R3B, SPRED2, PPP2CA, SETD5, EIF2B4, IMPA2, RSRP1, DNAJA3, PSMC2, PLEKHA6, TMUB2, ATP2B4, CDC73, ZFP62, NFIX, DNAJB12,
VWC2L, GALT, RPL23, RIOK1, GGA1, GATA4, GLOD4, H3-3A, UTRN, DDX55, SLC45A4, HAPSTR1, PCM1, UGGT1, ALKBH3, HEMK2, PCIF1, HEATR5A, MAP3K5, GUK1, ACSL6, DCPH1, PCBP2, CTAGE1, TIMELESS,
STX16, ADIPOR2, DAGLB, FOXN3, CAMSAP2, OLA1, PNPLA8, PISD, SEPTIN8, RFX3, PSTK, ZBTB10, TF, METTL15, PNO1, TK1, WDR38, RNF111, H4C9, CYB5R4, ASB1, RAD51, SSBP1, RASSF1, MED8,
TMEM267, PPOX, FBXO38, IPO4, ZMYM1, NDC1, TRMT1L, NLGN1, CLDN14, SUN3, SEC31A, FKBP11, LZTS3, CCN2, TRIM41, MLLT3, SLC27A5, PAM16, PWWP2A, PPP2R3C, PTCH1, ALS2CL, CYP2R1, H4C16, PPP1CC,
UGT2B15, WDR6, PDE4A, RBPJ, ZNRD2, MLH1, EFL1, CHMP4BP1, KNTC1, KDM8, ZCCHC8, STK10, FEZF1, CCDC28A, CATSPERG, SLC13A5, RASA1, WDR36, F2RL1, CISD2, CCDC137, IFTAP, FXYD5, SLC38A6, EPS8L2,
RPGRIP1L, SPATA1, CTAGE4, MPV17L2, TECR, KIAA1217, HERC1, TBC1D17, LPCAT3, OLFM1, HUS1, BPHL, LSM8, SF3A3, HYAL4, UGT2A3, CDK2AP2, OAZ2, SERPINE1, RAPGEF6, COL4A3, H4C2, COX15, FANCD2, RGS5,
METTL25, TBL1X, NLN, NEURL2, SUMF2, FZD3, ACAT2, SLC11A2, SMG7, VARS2, GANC, RNASEH2B, FITM2, DCUN1D4, HTR5A, POLK, EXOSC10, CHMP1A, MPP1, GATC, CLIC1, SIRT6, HNRNPD, SLC38A10, PTP4A2,
RASSF4, WSB2, GTPBP3, SFI1, MRPL20, DGKA, SNRPA, CALU, MDM4, RPL23A, SORT1, NCOA3, COX19, ARHGEF1, SFXN5, USF3, IP6K2, TPRG1L, RPS15A, ALAS1, CBX1, MRM3, TMEM258, TUT1, USPL1,
CNOT8, FBXO34, PCK1, AANAT, FTO, NEURL4, FAM186A, ORMDL1, THAP7, ZNF335, NABP1, CFAP61, CTAGE8, SPECC1, TCP11L2, M6PR, PKM, ETV4, MOB4, PPP2R5E, TMCO6, KANSL1, MIF, MORF4L1, STMN3,
HEATR5B, COQ10B, LRCH4, KDM3A, ARMC7, UNK, ANKFY1, TBC1D9, TTC27, IPO11, LTBP3, LRRC42, H4C15, DDX50, TESK2, RNF130, SLC16A13, H4C4, PEAK1, NXN, AKAP9, CGRRF1, TTC32, TMEM52, MDP1,
HDLBP, CCDC51, STAT1, ZNHIT3, CMBL, MRPL16, TUFM, DCP1A, ZNF23, EPS8, SFN, PEX3, RBM45, ANKRD24, DCAF7, ACKR2, PSD4, NCBP2AS2, GAPDH, TSSC4, QTMAN, TTR, ABCF3, RAB11A, DOCK6,
GTF2H4, DDX46, RGS20, NIP7, ESR2, LAPTM4A, PRKAB2, SLC25A25

Study: PMC8476888
